PMC7366512 F1
Homo sapiens, Enrichr library PFOCR Pathways 2023

Study: PMC7366512
Set type: genes read from a pathway figure of a published paper
Resource: https://pfocr.wikipathways.org/

Genes (12):
C1S, C1S1, C1S2, C2, C3, C5, C5AR1, FH, FLNB, TCN1, TF, TRF
